LY 83583
Homo sapiens, DSigDB

Evidence: ChEMBL activity

Targets (2):
- ALDH1A1 (aldehyde dehydrogenase 1 family member A1): Potency 15848.9 nM
- MAPT (microtubule associated protein tau): Potency 14125.4 nM
